# Prlr +/- from beta cells

Organism: Homo sapiens
Source: Enrichr library Enrichr Users Contributed Lists 2020
Set type: gene lists contributed by users
Resource: https://maayanlab.cloud/Enrichr

Genes (90):
STUM, HPCAL4, SYCE1, TMC3, KIF5A, ELAVL2, NWD2, LRP8, OR51E2, ACHE, NEFL, NOS1, CADM3, DLG2, NCS1, KCNC4, P2RX2, HAND2, DKK3, UCHL1, ATP2B3, PHLDA3, ASS1, DPYSL3, CHL1,
TGM2, PHOX2A, SULF2, FBLN5, PIRT, SNCG, ESR1, HTR3A, CPLX1, LARGE1, TUBB2B, ADCY2, ACOT7, EEF1A2, SLC19A2, CHRNA3, MCOLN3, HSPB7, PRPH, KCNQ5, LSAMP, NECAB1, AVIL, STMN2, DNM1,
ADCYAP1R1, BEND5, HK1, ASTN1, BCAN, SLC10A4, NSG1, SPOCK3, DCLK1, SGIP1, SYT1, NRSN1, EDA2R, RSPO2, SV2C, SLC5A7, TUB, RBFOX1, REEP1, KCNQ2, THY1, CADM1, KLF2, CEND1, SLC18A3,
CCNG1, SLC14A2, AREG, FAM110D, FAIM2, GFRA2, STX1B, NRG3, JAM2, PHOX2B, PRSS23, DIO1, ACE2, FXYD7, TUBB3
